Pathway: Circadian rhythm pathway
Species: Mus musculus
Database: NCI-Nature Pathway Interaction Database, Enrichment Map gene sets
Note: members projected from human orthologs

Genes (13):
Clock, Cry1, Bmal1, Per1, Wdr5, Nono, Npas2, Chek1, Cry2, Bhlhe40, Timeless, Nr1d1, Csnk1e
